NPEPL1 (Homo sapiens): relations recorded in curated interaction databases

NPEPL1 interacts with ALDH8A1 (BioGRID) [PMID 26344197]; AP1S1 (BioGRID) [PMID 35831314]; APEX1 (BioGRID) [PMID 28986522]; ARHGDIA (BioGRID) [PMID 26344197]; ATRIP (BioGRID) [PMID 26344197]; CAP2 (BioGRID) [PMID 35831314]; CASP6 (IntAct) [PMID 32814053]; CCDC25 (BioGRID) [PMID 26344197]; COMMD4 (BioGRID) [PMID 26344197]; CSTF1 (BioGRID) [PMID 26344197]; EPM2AIP1 (BioGRID) [PMID 35831314]; ESR2 (BioGRID) [PMID 29509190]; FKBP4 (BioGRID) [PMID 35831314]; GBE1 (BioGRID) [PMID 35831314]; GDA (BioGRID) [PMID 26344197]; HIP1 (IntAct) [PMID 32814053]; HMBS (BioGRID) [PMID 26344197]; KHK (BioGRID) [PMID 26344197]; LAMP2 (IntAct) [PMID 32814053]; MAPT (BioGRID) [PMID 35831314]; MCMBP (BioGRID) [PMID 26344197]; MDFI (IntAct/BioGRID) [PMID 32296183]; MSH2 (BioGRID) [PMID 35831314]; NDRG3 (BioGRID) [PMID 26344197]; NHLRC2 (BioGRID) [PMID 35831314].
NPEPL1 interacts with NIF3L1 (BioGRID) [PMID 26344197]; OPTN (BioGRID) [PMID 33545068]; PFKP (BioGRID) [PMID 26344197]; PLCG1 (BioGRID) [PMID 26344197]; PPAT (BioGRID) [PMID 26344197]; PRKN (BioGRID) [PMID 35256949]; PRRC1 (BioGRID) [PMID 26344197]; RB1 (BioGRID) [PMID 35831314]; SCIN (BioGRID) [PMID 35831314]; STAT1 (BioGRID) [PMID 35831314]; SUMO2 (BioGRID) [PMID 26344197]; TARDBP (BioGRID) [PMID 35831314]; TFCP2 (IntAct/BioGRID) [PMID 25416956]; TFRC (IntAct/BioGRID) [PMID 30021884]; TIPRL (BioGRID) [PMID 26344197]; TPT1 (BioGRID) [PMID 26344197]; TRIM25 (BioGRID) [PMID 29117863]; TRIM67 (BioGRID) [PMID 36215168]; XPO1 (BioGRID) [PMID 35831314].